PD071400
Homo sapiens, Probes & Drugs

Targets (18):
- TSHR (thyroid stimulating hormone receptor): biochemical pActivity 4.4
- CYP1A2 (cytochrome P450 family 1 subfamily A member 2): biochemical pActivity 4.4
- HTR2B (5-hydroxytryptamine receptor 2B): biochemical pActivity 8.28
- ALOX15 (arachidonate 15-lipoxygenase): biochemical pActivity 4.8
- LEF: biochemical pActivity 4.9
- MAPT (microtubule associated protein tau): biochemical pActivity 4.82
- MEN1 (menin 1): biochemical pActivity 4.45
- FFP: biochemical pActivity 4.12
- CYP2D6 (cytochrome P450 family 2 subfamily D member 6 (gene/pseudogene)): biochemical pActivity 5.5
- RORC (RAR related orphan receptor C): biochemical pActivity 4.45
- MAPK1 (mitogen-activated protein kinase 1): biochemical pActivity 4.4
- CYP3A4 (cytochrome P450 family 3 subfamily A member 4): biochemical pActivity 4.5
- DRD2 (dopamine receptor D2): biochemical pActivity 10.64
- HTR2A (5-hydroxytryptamine receptor 2A): biochemical pActivity 8.28
- TP53 (tumor protein p53): biochemical pActivity 4.55
- KMT2A (lysine methyltransferase 2A): biochemical pActivity 4.45
- CYP2C19 (cytochrome P450 family 2 subfamily C member 19): biochemical pActivity 5.1
- HTR2C (5-hydroxytryptamine receptor 2C): biochemical pActivity 8.28
